Organism: Mus musculus
Source: CellMarker 2.0
Tissue: Conjunctiva
Condition: normal

Marker genes (5):
- Lyz2 (lysozyme 2): experiment (PMID 35361907)
- Cd209a (CD209a antigen): experiment (PMID 35361907)
- Cd74 (CD74 antigen (invariant polypeptide of major histocompatibility complex, class II antigen-associated)): experiment (PMID 35361907)
- MHCII: experiment (PMID 35361907)
- H2-Ab1 (histocompatibility 2, class II antigen A, beta 1): experiment (PMID 35361907)

Cell type: Macrophage, Conjunctiva
Cell Ontology: CL:0000235
Papers: Single-cell transcriptional profiling of murine conjunctival immune cells reveals distinct populations expressing homeostatic and regulatory genes. Mucosal immunology 2022 (PMID 35361907)
